PMC3766266-1476-4598-12-70-S2.xlsx-DePreterMcArdleWilzén 13 Up-GeneID
Homo sapiens, Enrichr library Rummagene signatures

Study: PMC3766266
Set type: gene sets mined from supplementary tables of open-access papers
Resource: https://rummagene.com/

Labelled up (250):
ABCC1, ABCC4, ABCE1, ADGRA3, AHCY, AIMP1, ALDH18A1, ALG8, ALG9, ALK, AMH, ANP32A, ANP32CP, APEX1, ARHGEF10, ASPM, ASS1, ATIC, ATP10D, AURKA, AURKB, BAMBI, BIRC5, BLM, BRCA1,
BUB1B, BZW2, CAD, CAMKV, CBS, CCNA2, CCNB1, CCNB1IP1, CCNB2, CD320, CDC42EP3, CDC45, CDCA4, CDKN3, CENPA, CENPF, CENPU, CHAF1A, CKAP2, CKS2, CLNS1A, CNIH4, COQ8A, CSRP2, CUX2,
CYFIP1, DCTPP1, DDX1, DDX10, DDX11, DDX11L8, DDX12P, DDX39A, DHFR, DHFR2, DKC1, DLGAP5, DNAAF5, DSCC1, DTL, DUSP4, E2F1, E2F3, EBP, ECT2, EFS, EIF4EBP1, ESPL1, FANCI, FBL,
FBXO5, FEN1, FEZ1, FJX1, FOXM1, GAL, GCHFR, GEMIN4, GINS1, GMNN, GMPS, GPN3, GRPEL1, GTF2E2, GTF3C3, HAUS4, HILPDA, HK2, HMGA1, HMGB2, HMMR, HOXD3, HOXD4, HSPA14, HSPD1,
HSPE1, IMPDH2, IPO4, KATNB1, KIF11, KIF14, KIF15, KIF18B, KIF20A, KIF22, KIF4A, KIF4B, KIFC1, LAPTM4B, LAS1L, LMNB2, LMO3, LRRC59, MAD2L1, MAK16, MANF, MCCC1, MCCC2, MCM2, MCM3,
MCM5, MCM6, MED28, MELK, MIS18A, MKI67, MPST, MRPL11, MRPL3, MRPS2, MRPS27, MRPS30, MTHFD1, MTHFD2, MYCN, NAT10, NCAPD3, NCAPG, NDC80, NEK2, NEMP1, NFIB, NHLH2, NME4, NOC3L,
NOP14, NOP16, NPM1, NSD2, NUP107, NUP37, NUP93, NUSAP1, ODC1, ORC6, P3H4, PAICS, PBK, PCCB, PDZRN3, PFAS, PHGDH, PIMREG, POGLUT2, POLD1, POLR2H, POLR3D, PPAT, PPRC1, PRC1,
PRDX4, PRMT5, PSRC1, PTBP1, PTRH2, PTTG1, PTTG2, PTTG3P, PUM3, PUS7, QPRT, RABEPK, RACGAP1, RAI14, RBMX, REC8, RECQL4, REXO2, RFC3, RFC4, RNASEH2A, RRM2, RRP1B, RUVBL1, SAP30,
SCD, SHMT2, SHQ1, SINHCAF, SKP2, SLC19A1, SLC1A5, SLC5A6, SLIT1, SMAD3, SMARCC1, SMC4, SNRPA, SNRPD2, SPAG5, SRPRB, STOML2, TAF1D, TENM4, TEX10, TIMELESS, TIMM9, TK1, TKT, TMEM100,
TMEM97, TNFRSF10A, TNFRSF10B, TNFRSF10C, TNFRSF10D, TOP2A, TP53I11, TPX2, TRAP1, TRIAP1, TRIP13, TRMT1, TTLL12, TYMS, UNG, USP3, UTP14A, UTP14C, UTP25, UTP3, VARS1, VRK1, WDR12, WDR46, ZNF395
